Set: tetrathiomolybdate
Species: Homo sapiens
Database: Harmonizome dataset CTD Gene-Chemical Interactions
Link: http://ctdbase.org/detail.go?type=chem&acc=C020809
Set type: chemical
Association: gene-chemical associations by manual literature curation
Measurement: association by literature curation

Genes (45):
- ATP7A (ATPase copper transporting alpha)
- ATP7B (ATPase copper transporting beta)
- BCL2 (BCL2 apoptosis regulator)
- BCL2L11 (BCL2 like 11)
- BCL2L2 (BCL2 like 2)
- CASP3 (caspase 3)
- CASP8 (caspase 8)
- CCL2 (C-C motif chemokine ligand 2)
- CCS (copper chaperone for superoxide dismutase)
- CDKN1A (cyclin dependent kinase inhibitor 1A)
- CKM (creatine kinase, M-type)
- CP (ceruloplasmin)
- EGF (epidermal growth factor)
- EGFR (epidermal growth factor receptor)
- ELN (elastin)
- EP300 (EP300 lysine acetyltransferase)
- FBLN1 (fibulin 1)
- FBLN5 (fibulin 5)
- FBN1 (fibrillin 1)
- FGF1 (fibroblast growth factor 1)
- FGF2 (fibroblast growth factor 2)
- HIF1A (hypoxia inducible factor 1 subunit alpha)
- HMOX1 (heme oxygenase 1)
- ICAM1 (intercellular adhesion molecule 1)
- IGF1 (insulin like growth factor 1)
- IGF1R (insulin like growth factor 1 receptor)
- IL1A (interleukin 1 alpha)
- IL1B (interleukin 1 beta)
- IL2 (interleukin 2)
- LOX (lysyl oxidase)
- MAPK1 (mitogen-activated protein kinase 1)
- MAPK3 (mitogen-activated protein kinase 3)
- NFE2L2 (NFE2 like bZIP transcription factor 2)
- PDGFRB (platelet derived growth factor receptor beta)
- PTK2 (protein tyrosine kinase 2)
- PTPN1 (protein tyrosine phosphatase non-receptor type 1)
- SOD1 (superoxide dismutase 1)
- SOD2 (superoxide dismutase 2)
- SP1 (Sp1 transcription factor)
- TGFB1 (transforming growth factor beta 1)
- TNF (tumor necrosis factor)
- TNNI3 (troponin I3, cardiac type)
- TP53 (tumor protein p53)
- VCAM1 (vascular cell adhesion molecule 1)
- VEGFA (vascular endothelial growth factor A)
